Organism: Bos taurus
Source: Gene Ontology annotations
Aspect: molecular function
Evidence codes: IEA electronic annotation

Genes annotated directly (2):
- GRHPR: enables, IEA
- LOC515578 (uncharacterized LOC515578): enables, IEA

GO term: glyoxylate reductase activity
Catalysis of the reaction: glycolate + NAD(P)+ = glyoxylate + NAD(P)H.
Identifier: GO:0106345
Parent terms: is a oxidoreductase activity, acting on the CH-OH group of donors, NAD or NADP as acceptor
Child terms with annotated genes: glyoxylate reductase (NADPH) activity (2)
